Organism: Caenorhabditis elegans
Source: Gene Ontology annotations
Aspect: biological process
Evidence codes: IBA biological aspect of ancestor

Genes annotated directly (2):
- spv-1 (F-BAR domain-containing protein;Spermathecal Physiology Variant): involved in, IBA
- rga-8 (Rho-GAP domain-containing protein): involved in, IBA

Further genes annotated to more specific terms (14):
- crml-1 (CARMIL pleckstrin homology domain-containing protein)
- hpl-1 (Chromobox protein homolog hpl-1)
- hpl-2 (Chromobox protein homolog hpl-2)
- gap-2 (Ras GTPase-activating protein gap-2)
- lip-1 (Dual specificity protein phosphatase lip-1)
- dpl-1 (Transcription factor dpl-1)
- hda-1 (Histone deacetylase 1)
- lin-15B (Protein lin-15B)
- gei-4 (BZIP domain-containing protein)
- chd-3 (Chromodomain-helicase-DNA-binding protein 3 homolog)
- gap-1 (C2 domain-containing protein;GTPase Activating Protein family;Ras GTPase-activating protein gap-1)
- efl-1 (E2F/DP family winged-helix DNA-binding domain-containing protein)
- sra-13 (Serpentine receptor class alpha-13)
- tap-1 (TGF-beta-activated kinase 1 and MAP3K7-binding protein 1)

GO term: negative regulation of small GTPase mediated signal transduction
Any process that stops, prevents, or reduces the frequency, rate or extent of small GTPase mediated signal transduction.
Identifier: GO:0051058
Synonyms: down regulation of small GTPase mediated signal transduction; down-regulation of small GTPase mediated signal transduction; downregulation of small GTPase mediated signal transduction; negative regulation of small GTPase-mediated signal transduction
Parent terms: is a regulation of small GTPase mediated signal transduction; is a negative regulation of intracellular signal transduction
Regulates: negatively regulates small GTPase-mediated signal transduction
Child terms with annotated genes: negative regulation of Rac protein signal transduction (1); negative regulation of Ras protein signal transduction (13)
